STAT6 (signal transducer and activator of transcription 6)
Homo sapiens, ChIP-Atlas target genes

Method: ChIP-seq peaks within 1 kb of the transcription start site, averaged over public experiments; at most 1,000 genes are listed

Genes ranked by mean peak score (1000):
NPAS4 MTRNR2L2 MTRNR2L8 IQSEC3 XKR7 CDK12 IRF9 DENR IPO4 NME1-NME2 NME1 POLR3E PPP4R3B CELSR3 ABCC6 HTR5A IREB2 MED23 MRPS23 RPL27 CCDC107 CSTF1 CPLX2 AURKA RPS11
PRMT5 NRL DCAF11 CWC25 SNRPB2 RAB37 RANBP3 RPS7 RAB5IF MTIF2 NDUFS7 RNF121 LOC100133315 TMEM18 ARF3 NEURL2 CTSA NOL11 STX16 MAPK14 GORASP2 H4C12 BARHL1 MOB4 SNX17
EIF2B4 SNRPB KDM3A TMEM101 NUF2 TATDN3 SCAND1 NSL1 CCAR2 TUBGCP5 SLC45A4 KATNA1 RSPH3 UCKL1 TMEM230 IFT38 SCAF11 MRPL38 CASC3 SF3A3 PSMF1 STAT3 RBBP5 HEATR5A TRIP4
EFTUD2 DNAAF19 SLC25A11 RNF167 PSMD3 DDX18 NDUFAF5 ESF1 UTP3 STAT1 STYXL1 ARL6IP1 PPARD H4C3 BAIAP2 AATF TINF2 PLEKHM3 MRPL24 POLR2J3 CDIP1 RBM45 TEX19 VTA1 SNRPE
NMBR DHX8 GCFC2 RPS15 GLRA1 GINS1 SLC33A1 MED11 SLC7A6OS PRMT7 UBA52 SCFD1 ZNF286A RWDD1 RTF2 ZNF554 RPL38 ALKBH2 INTS12 GSTCD TSSC4 RMND1 DCPH1 PSMD9 PEX3
NAGK HPD ADAT2 UBFD1 SLC30A6 EARS2 OXA1L H4C15 H4C14 ATP6V0D1 USPL1 HMGB1 RBM28 SLC35A3 PGRMC2 NABP1 KIFC1 DCP1A MYH7B GSS ERCC6L2 EIF3C RETSAT PSMC4 UQCC4
NUP107 MRPL17 L1CAM WDR74 CCNC DYNLT2 ERMARD TIGD1 PMS2 ZBED11 EIF4E2 AIMP2 DDX41 SLC39A3 MRPL44 STXBP4 COX11 PA2G4 KANSL3 DNAJC24 DCDC1 TMEM208 FBXL9P CDC5L C19orf53
SRRT RALGAPB NAA38 GTF2H2 CYB5D1 RANBP2 MFAP3 FAM114A2 MRPL45 RABGEF1 SF3B6 NOL7 FAM228B DHRS4 CHD8 NOB1 ZBTB45 SLC25A21 HERC1 WDR36 RPL37 ZFYVE27 TXNIP GTF2H2C COPS8
PABPN1 ZNF165 USP37 UQCRQ GDF9 CX3CL1 CNOT9 U2SURP TUFM SH2B1 RPL34 GOSR2 FLOT1 COX16 TSN INO80B GINS3 USP42 VMP1 RABGGTA PTRH2 TOMM6 SEC24A HIRIP3 RRN3
PARP2 REXO5 NR1H2 ERI2 PNPT1 CCDC150 BTBD10 ZSCAN25 TRPC4AP EIF3CL SULT1A4 SULT1A3 PSMA6 GDI2 PAFAH2 NEK2 EEF2K CYP20A1 NBPF1 DDX46 ACTR3 ZNF461 SRCAP SLX1B SLX1A
LOC730183 CPPED1 BOLA2B BOLA2-SMG1P6 BOLA2 ZNF487 SIRT4 EAPP C6orf89 MTRF1L SSBP1 SMARCD2 POLDIP3 BNIP1 ZZZ3 ECI1 SNX5 MGME1 COMMD2 ZCCHC3 VARS2 UBE2D3 SPHK2 RPL18 PALB2
DCTN5 RPS13 GPX1 MST1 RABL2B HAAO FANCL PPP6R1 ASNSD1 ASDURF UGT2B10 ABCB6 TMEM127 SLC44A1 SH3D19 KRR1 GZF1 CIAO1 TMEM170A SAXO1 RRAGA MRPL27 KAT5 EME1 DTD2
LUC7L HERPUD1 THADA HPCAL1 BMS1 ABCF1 ABCA3 EIF4A3 SPAST FAM177A1 AARS2 ZNF335 ZNF26 SEC23B RPS15A ZNF76 FUBP1 DNAJB4 TACO1 ZNFX1 GPR137 CEP120 POLR2C POLR1H ETV4
DDX1 SF3B1 PSMD5 FAABTP NAT10 DRG2 AURKAIP1 TTC32 SNRPC ANKRD36C AGT YTHDF1 GNE ZNF3 SSNA1 SNX3 RHBDD1 NHLRC1 IRS1 COIL ANAPC2 NUP153 LRRC37A3 PLK3 PARK7
MRPS33 CLP1 CHGB CCNT1 SMU1 PGBD2 PDSS2 PCK1 METTL9 GFM1 AHCY UBE2I TTI1 TBC1D13 RPRD1B NCOA3 RAD52 MRPL3 STAM2 PRELID2 WASHC2C STAG1 GPS2 DGAT1 ZSWIM7
TTC19 ZSCAN12 THUMPD1 TAF1B SPAG16 RSRP1 GSTA4 SRP54 GTPBP8 HECTD1 EIF2B3 TP53I3 SERPINA1 ESCO1 ZC3H10 WDR11 TCIRG1 SRRM3 PPIH GTF2H2C_2 CDK5RAP3 BLOC1S5 AQR PRR3 IMPDH2
GNL1 ZNF337 SEC23A GAGE2C GAGE2B GAGE2A TMEM186 PMM2 PAGR1 INTS4 DUS3L ZNF84 PYROXD2 LTV1 CFAP20 TMEM14C RNASEH1 PRKDC MIS18BP1 MCM4 ZNF224 NUP54 NDUFAB1 MAN2C1 FDXACB1
CFAP68 ZNF256 TTC27 IFT56 DSP COMMD1 CCT4 ALG10B SLC35E1 OPA1 MVB12A SERINC1 RPGRIP1L RIN1 PKIB NUBP1 FTO H4C11 DSTYK CRNKL1 CFAP61 CCNL1 ZNF23 ZNF207 CENPA
CCDC43 C16orf46 TIGD6 SLC25A13 RPL10A NOP14 NOL10 LRP6 HMGXB3 GRK4 FITM2 AP3S2 SECISBP2L ESYT2 DDX19A CCDC174 C10orf88 HDAC4 ERGIC2 DIAPH1 COQ9 CIAPIN1 AP5S1 ANAPC11 ALYREF
ETFDH C4orf46 UGGT1 STK4 NOP9 NBEAL1 DHRS1 CTR9 CNPY3 CCDC59 THOC3 SMIM12 RTCA RPS29 NR0B2 ING4 DDRGK1 CEP126 ALG1 TTLL4 TMTC3 TMC7 TM9SF4 TIMM44 SNAP47
RGPD2 RGPD1 JMJD4 IFNAR1 SACK1D CEP290 CDK11A APOB P4HA1 IPPK H4C2 GTF2H3 GEMIN2 EIF2B1 DPH7 BIRC5 B3GAT3 STAU1 POLR1B MRPL53 GOT2 EDEM2 DDX27 ATP5MC3 ARF4
TRAPPC12 PPP2R3B MCOLN1 HIKESHI DEF6 C2CD5 ZBTB40 TMEM106B TM9SF1 SLC30A5 PTPN4 NR1D1 DDX42 CCDC47 ZNG1B ANKRD36 TPD52L2 PCBP2 NGRN NCAPG LZTR1 LRRC59 COPS4 TPK1 TFAM
SYS1 RAB17 NSFL1C GMCL1 CUTA AHSG SYNRG STT3B SRARP NAPB MRPS18C SLC60A2 HELQ DHRS4L2 AIP RPL35A RPL3 DRC9 HSPE1-MOB4 HSPE1 HSPD1 FAM149B1 ECD ACTR5 STIL
PIKFYVE HIBADH ARL8B ZNF527 ZNF341 THG1L TERF2 PHF12 HIBCH GPHN EIF3G AGMAT TRNAU1AP TOB2 TMEM147 TBCD SPATA33 LUC7L2 FMC1-LUC7L2 FMC1 ETNK1 ERLIN2 DSN1 CTU1 ANKAR
USP30 SAYSD1 RALGAPA2 PPIL2 PIGU CILK1 TBL3 SPOP SAMHD1 RNF43 RFFL PNN MTG1 MDP1 LRP2BP HM13 CRLS1 ANKRD37 TTC6 ROMO1 NUFIP2 NFS1 FOXA1 ABT1 SLC25A10
SF3B5 PLD6 EDC4 BRMS1L ATG16L1 USP36 TRMT2A SLC35A5 SGF29 RANBP1 PSMB5 PBK MRPS15 MRPL19 GHDC FAM120B COG7 BCL2L11 ATG3 ZNF292 VPS33A TIMMDC1 RPL11 PPM1H MRPL40
METTL5 METTL2A HIRA GTF3C6 EPS8 DUS2 DDX28 COMMD3-BMI1 COMMD3 ZNF184 WBP2 MAZ MAP3K3 KAT7 CNEP1R1 CDC73 CCT8 ATR ATAD2B USP8 TNFRSF21 POMZP3 NUDT15 IMP4 ILF3
HSD17B11 VMA22 ADPRHL1 TCTN3 LEMD3 G3BP2 FASTKD1 DTWD2 CFAP69 CBLL1 ATIC ASB6 ZNF219 WDR35 TSFM TIMM13 PSMB10 PPP1CB IST1 GSPT1 ETFA DPP9 COQ7 XTBD1 C5orf24
AP3B1 ANGPTL8 ALG10 ZNF764 ZNF446 VARS1 TRIM37 SRSF5 RNF149 RIF1 RFC4 PYURF POLG PIGY PET117 PCNX4 NHEJ1 KAT14 HERC3 EIF4EBP3 CRKL CAMLG ADPGK TTPAL TPM1
TMEM14A TBX6 SDHAF3 GMPPB ATF2 ANKFY1 ACBD4 TRAPPC3 SIK2 NCOA4 HINT3 CZIB C14orf119 ACIN1 ZC3H6 VMAC UBE2F NDUFA11 METTL8 DCAF17 ALDOA ZNF589 TGOLN2 SNF8 SLC35E2A
NUS1 MRPS28 MFF MAK16 EMC9 DCPS CA5A C2orf42 BUD13 BORCS7 B3GALNT2 WDR53 UQCC2 SNRNP200 PPP1R3C IPO13 FBXO45 ARLN AMZ2 ADPRS ZBTB9 TBC1D32 STARD10 SRSF11 RPL24
POLR3B LRRC40 DNAJC9 BECN1 BAZ2A ACAD9 SRP68 R3HCC1 PMS1 ORMDL1 NCBP3 MRPS14 LTO1 GALK2 COPS2 CDK19 CACTIN AMD1 UBL7 SMPDL3A RPL5 RAF1 PNKD MZT2A MRPS21
MAP1LC3B MANBAL KIF22 FBXO31 EIF3D EIF2S2 EIF2S1 EIF1 CYP27A1 ATP6V1D ATP5MC1 TMEM182 THAP6 SRFBP1 SNRPG RBL1 RBBP9 PSTK PARL NTSR2 MXD1 MTCH2 MRPL10 SLC67A2 LRRC46
IPO9 CEP135 PEX39 YIPF3 SEC13 POLR1C KNOP1 KIF15 KIAA1143 H2BC17 H2AC17 CNPY2 CFAP410 CERS6 ZSCAN22 VPS72 TRMT61B SPG11 PPIL4 MRPL1 METTL3 VCF1 ECSIT MTNAP1 ACYP2
TXNDC11 TNFAIP3 THOC1 TGIF2 STX18 RPS3A PYROXD1 PRMT3 PLEKHG2 PCNA OVCA2 NECAP2 NBN MRPL58 MRM3 ITGB3BP IMMT HNMT GLOD4 EFCAB7 CENPH CDS2 ATXN2L ZNF740 YTHDC1
WDR45B MGST2 MAP2K7 IFRD2 FRA10AC1 ZBED8L EIF2D DCLRE1C CSAD ZNF69 ZNF189 XRCC5 TPM3 SLC25A16 PPIL3 POLE4 PDS5A NIF3L1 NDUFAF1 MRPL50 LCORL LAMP1 KLHL27 HEATR1 H4C8
EXOC6B ERCC5 CEP295 ASXL1 ASCC3 AMMECR1L ACTR8 TMEM43 SMG1 MSL2 MRPL52 KDM1A FBXW2 ERCC3 CHCHD4 VPS29 TEX14 RAD9B RAD51C PPP1R11 POLR2H POFUT1 PLAGL2 NDUFA12 MICOS13
LRRC57 KCTD5 HSD11B1L HAUS2 ERGIC3 CYB561D1 CNBP CES1 UBQLN1 TPR SLC36A1 RNF31 RBM25 PSME2 PSMD14 ODR4 LPIN3 KCNK12 INTS10 IARS1 F7 CAPNS1 ZNHIT6 TAF5 STRN3
STK25 STK10 SRA1 RBSN RAD50 PDK1 NUP85 NAE1 MTF2 G6PC3 FAM220A E2F6 CRBN AP4S1 ANAPC15 ZNRD2 ZBTB26 TTC4 TRAK2 TOR1AIP1 TANGO6 STRADB RNASEH2C PGGT1B NUP42
MRTO4 ING5 EMC1 EIF5 DPY30 DGAT2 CDK5RAP1 WDFY1 USP9X USP4 SLC25A19 RINT1 NDUFAF6 LDAH UQCRC1 STEAP1 RBM42 PRKAB2 PNPLA8 NDUFAF4 KLHL32 HPN H2AC19 H2AC18 DNAAF2
